Gene list: TG(20:1(11Z)/22:2(13Z,16Z)/18:4(6Z,9Z,12Z,15Z))
Species: Homo sapiens
Database: Harmonizome dataset HMDB Metabolites of Enzymes
Link: http://www.hmdb.ca/metabolites/HMDB50693
Set type: metabolite
Association: protein-metabolite associations by manual literature curation
Measurement: association by literature curation

Genes (34):
- CD36 (CD36 molecule (CD36 blood group))
- DGAT1 (diacylglycerol O-acyltransferase 1)
- LIPE (lipase E, hormone sensitive type)
- LIPG (lipase G, endothelial type)
- LIPF (lipase F, gastric type)
- CES1 (carboxylesterase 1)
- LIPA (lipase A, lysosomal acid type)
- PNLIPRP1 (pancreatic lipase related protein 1)
- LPL (lipoprotein lipase)
- PNLIPRP2 (pancreatic lipase related protein 2 (gene/pseudogene))
- CPT1A (carnitine palmitoyltransferase 1A)
- CPT1B (carnitine palmitoyltransferase 1B)
- LIPC (lipase C, hepatic type)
- APOE (apolipoprotein E)
- MGLL (monoglyceride lipase)
- PNLIP (pancreatic lipase)
- MOGAT1 (monoacylglycerol O-acyltransferase 1)
- APOA5 (apolipoprotein A5)
- CEL (carboxyl ester lipase)
- APOA4 (apolipoprotein A4)
- SLC27A1 (solute carrier family 27 member 1)
- MOGAT2 (monoacylglycerol O-acyltransferase 2)
- DGAT2 (diacylglycerol O-acyltransferase 2)
- PNPLA3 (patatin like domain 3, 1-acylglycerol-3-phosphate O-acyltransferase)
- MOGAT3 (monoacylglycerol O-acyltransferase 3)
- PLB1 (phospholipase B1)
- CETP (cholesteryl ester transfer protein)
- APOA1 (apolipoprotein A1)
- APOB (apolipoprotein B)
- APOC3 (apolipoprotein C3)
- P4HB (prolyl 4-hydroxylase subunit beta)
- MTTP (microsomal triglyceride transfer protein)
- PNPLA4 (patatin like domain 4, phospholipase and triacylglycerol lipase)
- CPT2 (carnitine palmitoyltransferase 2)
